Compounds and their targets, DGIdb
Organism: Homo sapiens

IROSUSTAT: STS (inhibitor; ChEMBL, TTD)
PEPTIDE 22D: STUB1 (inhibitor; GuideToPharmacology)
COMPOUND 130 [PMID: 29157600]: SUCNR1 (agonist; GuideToPharmacology)
CIS-1,2-CYCLOPROPANEDICARBOXYLIC ACID: SUCNR1 (agonist; GuideToPharmacology)
CIS-EPOXYSUCCINIC ACID: SUCNR1 (agonist; GuideToPharmacology)
(S)-CHLOROSUCCINIC ACID: SUCNR1 (agonist; GuideToPharmacology)
COMPOUND 31 [PMID: 29968758]: SUCNR1 (agonist; GuideToPharmacology)
METHYLMALONIC ACID: SUCNR1 (agonist; GuideToPharmacology); KDM4A (DTC); EHMT2 (DTC)
MALEIC ACID: SUCNR1 (agonist; GuideToPharmacology); KDM4A (DTC); ME3 (DTC)
NF-56-EJ40: SUCNR1 (inhibitor; GuideToPharmacology)
COMPOUND 7E [PMID: 21571530]: SUCNR1 (inhibitor; GuideToPharmacology)
COMPOUND 5G [PMID: 21571530]: SUCNR1 (inhibitor; GuideToPharmacology)
desmethylnaproxen: SULT1A1 (PharmGKB); NPIPB8 (PharmGKB)
EMATE: SULT2A1 (DTC)
OXANDROLONE: SULT2A1 (NCI); AR (agonist; ChEMBL, TEND, TTD, TdgClinicalTrial)
TCMDC-125182: SUMO1 (DTC)
CBL0102: SUPT16H (TTD)
FACT COMPLEX-TARGETING CURAXIN CBL0137: SUPT16H (TTD); MYCN (CIViC)
EXAMPLE 203 [WO2017058503A1]: SUV39H2 (inhibitor; GuideToPharmacology)
SELETRACETAM: SV2A (modulator; ChEMBL, TdgClinicalTrial)
CEVIDOPLENIB DIMESYLATE: SYK (TTD)
Pyrimidopyridazinone derivative 1: SYK (TTD)
PRT6207: SYK (TTD)
ACU-XSP-001: SYK (TdgClinicalTrial)
R343: SYK (TdgClinicalTrial)
PRT-2607: SYK (inhibitor; ChEMBL)
R-343: SYK (inhibitor; ChEMBL)
R-112: SYK (inhibitor; ChEMBL)
R-348: SYK (inhibitor; ChEMBL); JAK3 (inhibitor; ChEMBL)
SOVLEPLENIB: SYK (inhibitor; ChEMBL, GuideToPharmacology)
LANRAPLENIB: SYK (inhibitor; ChEMBL, GuideToPharmacology, TTD)
ENTOSPLETINIB: SYK (inhibitor; ChEMBL, GuideToPharmacology, TTD); FLT3 (JAX-CKB); CBL (JAX-CKB)
FOSTAMATINIB: SYK (inhibitor; ChEMBL, MyCancerGenome, TTD, TdgClinicalTrial); RB1 (JAX-CKB)
MIVAVOTINIB CITRATE: SYK (inhibitor; ChEMBL, TTD)
FOSTAMATINIB DISODIUM: SYK (inhibitor; ChEMBL, TTD)
TAS05567: SYK (inhibitor; GuideToPharmacology)
SYK INHIBITOR: SYK (inhibitor; GuideToPharmacology)
ER-27319: SYK (inhibitor; GuideToPharmacology)
SYK INHIBITOR II: SYK (inhibitor; GuideToPharmacology); ZAP70 (inhibitor; GuideToPharmacology)
EXAMPLE 15 [WO2015079413]: SYNJ2 (inhibitor; GuideToPharmacology)
